# Ovarian_Cody08_17genes_EOCcellLines

Organism: Homo sapiens
Source: GeneSigDB
Tissue: Ovarian
Study organism: Human
Platform: affy_U133A
Source paper: PMID 18687136, tableS11

Table S1: Genes exhibiting greater than 3-fold difference in gene expression in common in all EOC cell lines.

Genes (16):
- ATP13A3 (ATPase 13A3)
- FXR1 (FMR1 autosomal homolog 1)
- TMEM158 (transmembrane protein 158)
- CDV3 (CDV3 homolog)
- SLC35G2 (solute carrier family 35 member G2)
- CTDSPL (CTD small phosphatase like)
- HEG1 (heart development protein with EGF like domains 1)
- WWTR1 (WW domain containing transcription regulator 1)
- DLG1 (discs large MAGUK scaffold protein 1)
- MBNL1 (muscleblind like splicing regulator 1)
- KLHL24 (kelch like family member 24)
- SERPINI1 (serpin family I member 1)
- ALCAM (activated leukocyte cell adhesion molecule)
- GOLGA4 (golgin A4)
- PLOD2 (procollagen-lysine,2-oxoglutarate 5-dioxygenase 2)
- KPNA1 (karyopherin subunit alpha 1)
